Set: abnormality of the teeth
Species: Homo sapiens
Database: Harmonizome dataset HPO Gene-Disease Associations
Description: Any abnormality of the teeth. (Human Phenotype Ontology, HP_0000164)
Link: http://compbio.charite.de/hpoweb/showterm?id=HP:0000164
Set type: phenotype
Association: gene-phenotype associations by mapping disease genes to disease phenotypes
Measurement: association by data aggregation

Genes (504):
MT-TS2, AIRE, LIG4, CD247, MKS1, CHSY1, NSMF, TNFRSF11B, IL17F, ALX3, MMP1, WDR35, SOX10, IGF2, MT-ND6, PAX6, TBX22, GLB1, COL7A1, MT-ND4, POLR1D, DSPP, MUSK, NSUN2, TGFB2,
HESX1, ZDHHC15, LZTFL1, IFT122, EVC2, CCDC8, PIK3CA, NF1, COL5A2, KCNJ2, PAX9, RUNX2, POLR3B, ENAM, PIGT, NSD2, IL2RB, FGFR3, TNXB, CTSK, TGFA, FGF3, SBDS, TCIRG1, NDN,
EIF4A3, MT-TL1, CYP1B1, CHD7, ANO5, SMARCB1, SATB2, ZEB2, TRIM37, ALMS1, HLA-DRB1, LMNA, RAB23, EDAR, RPS6KA3, NECTIN1, ITGB4, PCYT1A, LEMD3, SACK1H, IFITM5, ITGA6, COX7B, WRAP53, CLEC7A,
SLC24A4, KRT14, KRT6A, NIPBL, KIF7, SEMA3E, BBS5, SKI, HIRA, USH1G, PIGA, COX4I2, FKBP10, FRAS1, CDKL5, PTCH1, DHODH, COL1A2, ZMPSTE24, TNFSF11, DLX3, FGF17, SDHB, SLC35C1, AGA,
TSC2, EDA2R, PCNT, AIP, FOXC1, MYO7A, GLI3, CEP152, KISS1R, SIM1, GATA1, GLI2, NIPAL4, ADGRV1, HMGA2, POLD1, LBR, NECTIN4, CAV1, MPLKIP, NOTCH2, FBN1, SHH, ATRIP, IL17RA,
RTEL1, CYP4F22, PHEX, CHRNE, EFNB1, RBBP8, NELFA, PTH1R, TRAF3IP2, KRT5, USB1, KAT6B, B3GAT3, FAM20A, CARD9, GRHL3, IL17RD, POLR3A, BAZ1B, KRT16, MSX1, PRKAR1A, COL17A1, EHMT1, TRAF6,
ANTXR2, COL11A1, MT-TH, LTBP3, BBS12, LYST, TACR3, PTCH2, IDS, C12orf57, POLR1C, KRT86, SMC3, LRP4, MT-CO2, LAMB3, SMAD3, EYA1, ANKRD55, TMEM165, CYFIP1, HDAC9, DHCR7, MT-CO3, CEP290,
SEMA3A, IFT27, RAD21, MT-TQ, SCARF2, ALDH3A2, NHP2, PPIB, NFIX, CREBBP, GDF5, THRA, ODAPH, BRAF, ABCA12, ARID1B, SNRPN, COL5A1, SOBP, CTCF, PIGL, VDR, EVC, EBP, JUP,
CHST3, MBD5, SOST, TBX3, WDR19, MASP1, CTDP1, ACSL4, SMOC2, RAI1, KCTD1, TCF4, TRPV3, OFD1, FGF10, ATRX, UROS, SMARCAL1, HS6ST1, SH3BP2, TINF2, GALNS, MT-TW, ARL6, ALX4,
UBE3A, UBE3B, FAT4, MT-TS1, NFKBIA, KDM5C, CPAP, NTRK1, TBX1, CDH3, USH1C, AMELY, MAN2B1, COL2A1, SOS1, DSP, COL1A1, SERPINH1, SMARCA4, APC, CLIP2, RAB3GAP1, MMP2, CRLF1, SUFU,
GPC3, DST, SNX10, FGD1, PLG, BBS2, KL, KMT2D, ATR, TYK2, KDM6A, OCRL, GHR, HCCS, NAA10, ELN, ERCC8, PTHLH, EXT2, TTC8, CCR6, ANKH, TSC1, DPP6, ZNF469,
NHS, IDUA, BBS1, MBTPS2, PROKR2, DSE, IL2RA, MECP2, SNAP29, CA2, PEPD, FEZF1, PDE4D, TERC, FGFR1, PLCB4, POF1B, AHCY, UBR1, COL3A1, NSDHL, CDH23, ORC1, IRX5, NOP10,
HBB, BANF1, CLDN1, HOXD13, BCOR, GJB2, MYH3, BBS10, ERCC4, FUCA1, PAX1, SUOX, GTF2IRD1, PITX2, PLEC, GJB6, DCHS1, AP3B1, MGAT2, FLRT3, RFC2, BBS7, DKC1, MMP20, FGF23,
KANSL1, ABCA5, SH3PXD2B, UBB, BLM, POC1A, BBS4, SHANK3, ANOS1, CCBE1, TERT, PCDH15, TBCE, KCNQ1OT1, UPF3B, GRIP1, TFAP2B, WHRN, ERCC6, FERMT1, MT-CO1, FAS, SLC29A3, KCNE5, GTF2I,
COG6, SEC23A, AMER1, ALPL, PDZD7, BBS9, GNAS, PLOD1, ADAMTS10, COMT, IRF5, SETD5, EXT1, TP63, ATP6V0A2, TECPR2, PTPN11, STAT4, WDR72, EDARADD, AKT1, CYP27B1, GP1BB, SOX11, EDA,
ZDHHC9, ARVCF, WNT10A, PTDSS1, THOC6, LIFR, KLK4, H19, ACVR1, RAPSN, AMELX, HRAS, GALNT3, GNAI3, PRDM5, PTPN2, SOX18, MT-TF, ANKRD11, KRAS, CCN2, SP7, NSD1, MKKS, ELANE,
MMP13, IFT43, TNFRSF11A, FLNA, CTC1, SLC39A13, ITGB2, RBM28, RECQL4, STAT3, SMC1A, MT-ND5, WNT5A, TRPS1, KLLN, FGF8, ARID1A, PORCN, EP300, CIB2, TFAP2A, IKBKG, OBSL1, DCAF17, AXIN2,
B3GLCT, HSPG2, RAB3GAP2, DUSP6, TRIM32, C2CD3, PTPN22, UFD1, ROGDI, PROK2, SAT1, MED12, STAT1, TBX2, RAB40AL, ALOX12B, SIX3, INSR, SMS, MCOLN1, FGFR2, SPRY4, LIMK1, RMRP, KRT6B,
IL11RA, ATP10A, LAMC2, SHOC2, WDPCP, PIK3R1, USH2A, TGFB1, AMMECR1, OCA2, ASPH, SMARCE1, CBS, TBL2, MT-ND1, FIG4, CLCN7, LETM1, LRP5, SMARCA2, KRT81, VPS13B, CHRNB1, IL1RAPL1, ROR2,
ACP5, IRF6, FAM20C, KRT83, GCM2, WDR11, ANTXR1, PTEN, SDHD, KRT17, TMCO1, HDAC8, LAMA3, FLNB, CTSC, CNNM4, VSX1, SDHC, FREM2, LIPN, MEIS2, TCOF1, ADAMTS2, CUL7, TGM1,
TBX4, GJA1, FLII, DSG4
